Gene list: NMI
Species: Homo sapiens
Database: Harmonizome dataset Pathway Commons Protein-Protein Interactions
Description: N-myc (and STAT) interactor. NMYC interactor (NMI) encodes a protein that interacts with NMYC and CMYC (two members of the oncogene Myc family), and other transcription factors containing a Zip, HLH, or HLH-Zip motif. The NMI protein also interacts with all STATs except STAT2 and augments STAT-mediated transcription in response to cytokines IL2 and IFN-gamma. The NMI mRNA has low expression levels in all human fetal and adult tissues tested except brain and has high expression in cancer cell line-myeloid leukemias. [provided by RefSeq, Jul 2008] (NCBI Entrez Gene Database, 9111)
Link: http://www.ncbi.nlm.nih.gov/gene/9111
Set type: interacting protein
Association: protein-protein associations from low-throughput or high-throughput protein-protein interaction data
Measurement: association by data aggregation

Genes (53):
ZFTRAF1, TUBA3C, POMZP3, EMILIN1, LSM4, KDM1A, STAT5B, TRAF5, DSTN, IRF7, OXR1, STAT1, NAA10, TRIP12, H1-5, UBC, CREBBP, NECAP2, UBE2I, STAT4, SNAPC5, HOXC9, MYCN, BRCA1, POLR1B,
SINHCAF, TBCD, VPS26A, RRN3, ANKRD13C-DT, STAT6, FOS, HDDC3, KAT5, EXOSC4, BRMS1, STAT5A, STAT3, GCSH, ME1, MYC, SOX10, ACTA1, CDKN2A, CYP2E1, APEH, HGS, IFI35, PSMG3, H1-10,
SCEL, PSMA1, TOLLIP
